deubiquitination
Homo sapiens, Harmonizome dataset GeneRIF Biological Term Annotations

The removal of one or more ubiquitin groups from a protein. (Gene Ontology, GO_0016579)

Set type: biological term
Association: gene-biological term associations from literature-supported statements describing functions of genes
Measurement: association by literature curation

Genes (59):
- ADRM1 (ADRM1 26S proteasome ubiquitin receptor)
- AR (androgen receptor)
- ATXN3 (ataxin 3)
- ATXN7L3 (ataxin 7 like 3)
- BECN1 (beclin 1)
- BRCA1 (BRCA1 DNA repair associated)
- BRCA2 (BRCA2 DNA repair associated)
- CFTR (CF transmembrane conductance regulator)
- COPS5 (COP9 signalosome subunit 5)
- CYLD (CYLD lysine 63 deubiquitinase)
- DIO2 (iodothyronine deiodinase 2)
- EGFR (epidermal growth factor receptor)
- ERBB2 (erb-b2 receptor tyrosine kinase 2)
- GJA1 (gap junction protein alpha 1)
- IKBKG (inhibitor of nuclear factor kappa B kinase regulatory subunit gamma)
- LRIG1 (leucine rich repeats and immunoglobulin like domains 1)
- MDM2 (MDM2 proto-oncogene)
- MET (MET proto-oncogene, receptor tyrosine kinase)
- MITF (melanocyte inducing transcription factor)
- NFKB1 (nuclear factor kappa B subunit 1)
- NFKBIA (NFKB inhibitor alpha)
- NLRP3 (NLR family pyrin domain containing 3)
- NOS2 (nitric oxide synthase 2)
- NPM1 (nucleophosmin 1)
- OPTN (optineurin)
- OTUB1 (OTU deubiquitinase, ubiquitin aldehyde binding 1)
- OTUD7B (OTU deubiquitinase 7B)
- PDPK1 (3-phosphoinositide dependent protein kinase 1)
- PRKN (parkin RBR E3 ubiquitin protein ligase)
- PTEN (phosphatase and tensin homolog)
- PTH1R (parathyroid hormone 1 receptor)
- RB1 (RB transcriptional corepressor 1)
- RIPK1 (receptor interacting serine/threonine kinase 1)
- SART3 (spliceosome associated factor 3, U4/U6 recycling protein)
- SMAD7 (SMAD family member 7)
- STAMBP (STAM binding protein)
- TGFB1 (transforming growth factor beta 1)
- TNF (tumor necrosis factor)
- TNFAIP3 (TNF alpha induced protein 3)
- TNIP1 (TNFAIP3 interacting protein 1)
- TP53 (tumor protein p53)
- TRAF6 (TNF receptor associated factor 6)
- TRIM21 (tripartite motif containing 21)
- TRPA1 (transient receptor potential cation channel subfamily A member 1)
- USP10 (ubiquitin specific peptidase 10)
- USP11 (ubiquitin specific peptidase 11)
- USP13 (ubiquitin specific peptidase 13)
- USP15 (ubiquitin specific peptidase 15)
- USP17L9P (ubiquitin specific peptidase 17 like family member 9, pseudogene)
- USP22 (ubiquitin specific peptidase 22)
- USP24 (ubiquitin specific peptidase 24)
- USP30 (ubiquitin specific peptidase 30)
- USP4 (ubiquitin specific peptidase 4)
- USP44 (ubiquitin specific peptidase 44)
- USP49 (ubiquitin specific peptidase 49)
- USP7 (ubiquitin specific peptidase 7)
- USP8 (ubiquitin specific peptidase 8)
- USP9Y (ubiquitin specific peptidase 9 Y-linked)
- VHL (von Hippel-Lindau tumor suppressor)
